Organism: Schizosaccharomyces pombe
Source: PomBase single-locus phenotype annotations

Genes whose perturbation gives this phenotype (2):
- cho1 (phosphatidyl-N-dimethylethanolamine N-methyltransferase): cho1delta (deletion, Substance quantification) PMID:9755189
- mga2 (IPT/TIG ankyrin repeat-containing transcription regulator): mga2delta (deletion, Substance quantification) PMID:42562571

Phenotype: decreased cellular phosphatidylcholine level
A cell phenotype observed in the vegetative growth phase of the life cycle in which the amount of phosphatidylcholine measured in a cell is lower than normal.
Identifier: FYPO:0004556
Synonyms: decreased cellular PC level; decreased cellular phosphatidylcholine level during vegetative growth; reduced cellular phosphatidylcholine level
Parent terms: is a decreased level of substance in cell during vegetative growth
